# mRNA cytidine N-acetyltransferase activity

Organism: Arabidopsis thaliana
Source: Gene Ontology annotations
Aspect: molecular function
Evidence codes: IBA biological aspect of ancestor; IGI genetic interaction

Catalysis of the reaction: a cytidine in mRNA + acetyl-CoA + ATP + H2O = ADP + an N(4)-acetylcytidine in mRNA + CoA + H+ + phosphate.

Genes annotated directly (2):
- AT1G10490 (GNAT acetyltransferase (DUF699)): enables, IGI with AT3G57940 PMID:37073130; IBA
- AT3G57940 (GNAT acetyltransferase (DUF699)): enables, IBA

Identifier: GO:0106162
Parent terms: is a N-acetyltransferase activity; is a catalytic activity, acting on a nucleic acid
